junctional epidermolysis bullosa non-Herlitz type
Rattus norvegicus, Alliance of Genome Resources disease annotations

A junctional epidermolysis bullosa characterized by skin and mucosal blistering, nail dystrophy or nail absence and enamel hypoplasia and that has material basis in homozygous or compound heterozygous mutation in several genes including COL17A1, ITGB4 and the 3 genes that encode the subunits of laminin-5: LAMA3, LAMB3, and LAMC2. The non-Herlitz type is less severe than the related Herlitz type of junctional epidermolysis bullosa.

Identifier: DOID:0060738
Synonyms: epidermolysis bullosa junctionalis, Disentis type; epidermolysis bullosa junctionalis, non-Herlitz type; epidermolysis bullosa junctionalis, severe nonlethal; generalized junctional epidermolysis bullosa, non-Herlitz type; JEB-nH gen; JEN-nH
Parent terms: is a autosomal recessive disease; is a junctional epidermolysis bullosa
Evidence codes: IEA electronic annotation

Associated genes (5):
- Col17a1 (collagen type XVII alpha 1 chain): implicated via orthology, IEA based on Col17a1 (Mmu)
- Itgb4 (integrin subunit beta 4): implicated via orthology, IEA based on Itgb4 (Mmu)
- Lama3 (laminin subunit alpha 3): implicated via orthology, IEA based on Lama3 (Mmu)
- Lamb3 (laminin subunit beta 3): implicated via orthology, IEA based on Lamb3 (Mmu)
- Lamc2 (laminin subunit gamma 2): implicated via orthology, IEA based on Lamc2 (Mmu)
